Organism: Xenopus tropicalis
Source: Alliance of Genome Resources disease annotations
Evidence codes: IEA electronic annotation

Associated genes (117):
- adipoq (adiponectin, C1Q and collagen domain containing): marker via orthology, IEA based on ADIPOQ (Hsa)
- alpi (alkaline phosphatase, intestinal, gene 1): marker via orthology, IEA based on ALPI (Hsa)
- apcs.2 (amyloid P component, serum, gene 2): marker via orthology, IEA based on CRP (Hsa)
- apcs.3 (amyloid P component, serum gene 1): marker via orthology, IEA based on CRP (Hsa)
- apln (apelin): marker via orthology, IEA based on APLN (Hsa)
- apoa4 (apolipoprotein A4): marker via orthology, IEA based on APOA4 (Hsa)
- aqp7 (aquaporin 7): marker via orthology, IEA based on AQP7 (Hsa)
- azgp1 (provisional) (alpha-2-glycoprotein 1, zinc-binding (provisional)): implicated via orthology, IEA based on HFE (Hsa)
- bglap (bone gamma-carboxyglutamate protein): marker via orthology, IEA based on BGLAP (Hsa)
- bpi (bactericidal permeability increasing protein (provisional)): implicated via orthology, IEA based on BPI (Hsa)
- bpi5 (bactericidal permeability increasing protein 5): implicated via orthology, IEA based on BPI (Hsa)
- cd40 (CD40 molecule, TNF receptor superfamily member 5): implicated via orthology, IEA based on CD40 (Hsa) | marker via orthology, IEA based on CD40 (Hsa)
- chrna7 (cholinergic receptor, nicotinic alpha 7): marker via orthology, IEA based on CHRNA7 (Hsa)
- cldn1 (claudin 1): implicated via orthology, IEA based on CLDN1 (Hsa)
- col6a3 (collagen type VI alpha 3 chain): marker via orthology, IEA based on COL6A3 (Hsa)
- crp.1 (C-reactive protein, pentraxin-related, gene 1): marker via orthology, IEA based on CRP (Hsa)
- crp.2 (C-reactive protein, pentraxin-related, gene 2): marker via orthology, IEA based on CRP (Hsa)
- cyp3a4 (cytochrome P450 family 3 subfamily A member 4, gene 1): marker via orthology, IEA based on CYP3A5 (Hsa)
- cyp3a4.2 (cytochrome P450 family 3 subfamily A member 4, gene 2): marker via orthology, IEA based on CYP3A5 (Hsa)
- cyp3a5 (cytochrome P450 family 3 subfamily A member 5): marker via orthology, IEA based on CYP3A5 (Hsa)
- duox1 (dual oxidase 1): marker via orthology, IEA based on DUOX2 (Hsa)
- duox2 (dual oxidase 2): marker via orthology, IEA based on DUOX2 (Hsa)
- efs (embryonal Fyn-associated substrate): implicated via orthology, IEA based on Efs (Mmu)
- esr2 (estrogen receptor 2): marker via orthology, IEA based on ESR2 (Hsa)
- f13a1 (coagulation factor XIII, A1 polypeptide): marker via orthology, IEA based on F13A1 (Hsa)
- f2 (coagulation factor II, thrombin): marker via orthology, IEA based on F2 (Hsa)
- fcgr1 (Fc receptor, IgG, high affinity I): implicated via orthology, IEA based on FCGR2A (Hsa)
- fcrla (high affinity immunoglobulin gamma Fc receptor I): implicated via orthology, IEA based on FCGR2A (Hsa)
- fcrlb (Fc receptor like B): implicated via orthology, IEA based on FCGR2A (Hsa)
- fga (fibrinogen alpha chain): marker via orthology, IEA based on FGA (Hsa)
- fgf7 (fibroblast growth factor 7): marker via orthology, IEA based on FGF7 (Hsa)
- fut1 (fucosyltransferase 1 (H blood group)): implicated via orthology, IEA based on FUT2 (Hsa)
- fut2 (fucosyltransferase 2 (H blood group)): implicated via orthology, IEA based on FUT2 (Hsa)
- gc (group-specific component (vitamin D binding protein)): implicated via orthology, IEA based on GC (Hsa)
- gpx1 (glutathione peroxidase 1): marker via orthology, IEA based on GPX1 (Hsa)
- gstm1 (glutathione S-transferase mu 1): implicated via orthology, IEA based on GSTM1 (Hsa)
- gstt1 (glutathione S-transferase theta 1): implicated via orthology, IEA based on GSTT1 (Hsa)
- ifng (interferon gamma): marker via orthology, IEA based on IFNG (Hsa)
- il10 (interleukin 10): implicated via orthology, IEA based on IL10 (Hsa)
- il21r (interleukin 21 receptor): implicated via orthology, IEA based on IL21R (Hsa)
- il6 (interleukin 6): implicated via orthology, IEA based on IL6 (Hsa)
- jak2 (Janus kinase 2 (a protein tyrosine kinase)): implicated via orthology, IEA based on JAK2 (Hsa)
- kdr (kinase insert domain receptor): marker via orthology, IEA based on KDR (Hsa)
- LOC100487054 (cytochrome P450 3A29): marker via orthology, IEA based on CYP3A5 (Hsa)
- LOC100487812 (galactoside 2-alpha-L-fucosyltransferase 2): implicated via orthology, IEA based on FUT2 (Hsa)
- LOC100487846 (cytochrome P450 3A8): marker via orthology, IEA based on CYP3A5 (Hsa)
- LOC100489487 (perforin-1): implicated via orthology, IEA based on PRF1 (Hsa)
- LOC100490728 (major histocompatibility complex class I-related gene protein-like): implicated via orthology, IEA based on HFE (Hsa)
- LOC100493140 (perforin-1): implicated via orthology, IEA based on PRF1 (Hsa)
- LOC100493300 (perforin-1): implicated via orthology, IEA based on PRF1 (Hsa)
- LOC100494132 (Fc receptor-like protein 6): implicated via orthology, IEA based on FCGR2A (Hsa)
- LOC100494460 (Fc receptor-like protein 2): implicated via orthology, IEA based on FCGR2A (Hsa)
- LOC100494743 (intercellular adhesion molecule 5): implicated via orthology, IEA based on ICAM1 (Hsa)
- LOC100494903 (intercellular adhesion molecule 5): implicated via orthology, IEA based on ICAM1 (Hsa)
- LOC100497569 (galactoside 2-alpha-L-fucosyltransferase 2): implicated via orthology, IEA based on FUT2 (Hsa)
- LOC100497748 (thrombomodulin): marker via orthology, IEA based on THBD (Hsa)
- LOC101731336 (urokinase plasminogen activator surface receptor-like): marker via orthology, IEA based on PLAUR (Hsa)
- LOC101731406 (urokinase plasminogen activator surface receptor-like): marker via orthology, IEA based on PLAUR (Hsa)
- LOC101732506 (perforin-1): implicated via orthology, IEA based on PRF1 (Hsa)
- LOC116406461 (UDP-glucuronosyltransferase 1-1-like): implicated via orthology, IEA based on UGT1A1 (Hsa)
- LOC116406858 (high affinity immunoglobulin gamma Fc receptor I-like): implicated via orthology, IEA based on FCGR3A (Hsa); IEA based on FCGR2A (Hsa)
- LOC116406860 (Fc receptor-like protein 3): implicated via orthology, IEA based on FCGR2A (Hsa); IEA based on FCGR3A (Hsa)
- LOC116412419 (uncharacterized transmembrane protein DDB_G0289901-like): marker via orthology, IEA based on PLAUR (Hsa)
- lrrk2 (leucine-rich repeat kinase 2): implicated via orthology, IEA based on LRRK2 (Hsa)
- madcam1 (mucosal vascular addressin cell adhesion molecule 1): implicated via orthology, IEA based on Madcam1 (Rno)
- mbl2 (mannose binding lectin 2): implicated via orthology, IEA based on MBL2 (Hsa)
- MGC89056 (MGC89056 protein): implicated via orthology, IEA based on OCLN (Hsa)
- mhc1-uaa (major histocompatibility complex, class I, UA alpha chain): implicated via orthology, IEA based on HFE (Hsa)
- mhc1-uba1.2 (major histocompatibility complex, class 1, UB alpha chain, subfamily 1, member 2): implicated via orthology, IEA based on HFE (Hsa)
- mhc1-uba12 (major histocompatibility complex, class 1, UB alpha chain, subfamily 12): implicated via orthology, IEA based on HFE (Hsa)
- mhc1-uba13 (major histocompatibility complex, class 1, UB alpha chain, subfamily 13, member 1): implicated via orthology, IEA based on HFE (Hsa)
- mhc1-uba13.2 (major histocompatibility complex, class 1, UB alpha chain, subfamily 13, member 2): implicated via orthology, IEA based on HFE (Hsa)
- mhc1-uba13.3 (major histocompatibility complex, class 1, UB alpha chain, subfamily 13, member 3): implicated via orthology, IEA based on HFE (Hsa)
- mhc1-uba13.4 (major histocompatibility complex, class 1, UB alpha chain, subfamily 13, member 4): implicated via orthology, IEA based on HFE (Hsa)
- mhc1-uba14 (major histocompatibility complex, class 1, UB alpha chain, subfamily 14): implicated via orthology, IEA based on HFE (Hsa)
- mhc1-uba15 (major histocompatibility complex, class 1, UB alpha chain, subfamily 15): implicated via orthology, IEA based on HFE (Hsa)
- mhc1-uba16 (major histocompatibility complex, class 1, UB alpha chain, subfamily 16, member 1): implicated via orthology, IEA based on HFE (Hsa)
- mhc1-uba16.2 (major histocompatibility complex, class 1, UB alpha chain, subfamily 16 member 2): implicated via orthology, IEA based on HFE (Hsa)
- mhc1-uba16.3 (major histocompatibility complex, class 1, UB alpha chain, subfamily 16, member 3): implicated via orthology, IEA based on HFE (Hsa)
- mhc1-uba2.2 (major histocompatibility complex, class 1, UB alpha chain, subfamily 2, member 2): implicated via orthology, IEA based on HFE (Hsa)
- mhc1-uba4 (major histocompatibility complex, class 1, UB alpha chain, subfamily 4): implicated via orthology, IEA based on HFE (Hsa)
- mhc1-uba5 (major histocompatibility complex, class 1, UB alpha chain, subfamily 5): implicated via orthology, IEA based on HFE (Hsa)
- mhc1-uba6 (major histocompatibility complex, class 1, UB alpha chain, subfamily 6, member 1): implicated via orthology, IEA based on HFE (Hsa)
- mhc1-uba7.2 (major histocompatibility complex, class 1, UB alpha chain, subfamily 7, member 2): implicated via orthology, IEA based on HFE (Hsa)
- mhc1-uba7.3 (major histocompatibility complex, class 1, UB alpha chain, subfamily 7, member 3): implicated via orthology, IEA based on HFE (Hsa)
- mhc1-uba7.4 (major histocompatibility complex, class 1, UB alpha chain, subfamily 7, member 4): implicated via orthology, IEA based on HFE (Hsa)
- mhc1-uba7.5 (major histocompatibility complex, class 1, UB alpha chain, subfamily 7, member 5): implicated via orthology, IEA based on HFE (Hsa)
- mhc1-uba7.6 (major histocompatibility complex, class 1, UB alpha chain, subfamily 7, member 6): implicated via orthology, IEA based on HFE (Hsa)
- mhc1-uca (major histocompatibility complex, class 1, UC alpha chain): implicated via orthology, IEA based on HFE (Hsa)
- mhc1-uda (major histocompatibility complex, class 1, UD alpha chain): implicated via orthology, IEA based on HFE (Hsa)
- mhc2-daa (major histocompatibility complex, class II, DA alpha): implicated via orthology, IEA based on HLA-DPA1 (Hsa)
- mhc2-dab (major histocompatibility complex, class II, DA beta): implicated via orthology, IEA based on HLA-DQB1 (Hsa)
- mki67 (marker of proliferation Ki-67): implicated via orthology, IEA based on MKI67 (Hsa)
- mr1l (major histocompatibility complex, class I-related like): implicated via orthology, IEA based on HFE (Hsa)
- ocln (occludin): implicated via orthology, IEA based on OCLN (Hsa)
- pbrm1 (polybromo 1): marker via orthology, IEA based on PBRM1 (Hsa)
- pikfyve (phosphoinositide kinase, FYVE finger containing): implicated via orthology, IEA based on Pikfyve (Mmu)
- pon2 (paraoxonase 2): marker via orthology, IEA based on PON1 (Hsa), PON3 (Hsa)
- prf1 (perforin 1): implicated via orthology, IEA based on PRF1 (Hsa)
- prf1.2 (perforin 1 gene 2): implicated via orthology, IEA based on PRF1 (Hsa)
- ptgs2 (prostaglandin-endoperoxide synthase 2): marker via orthology, IEA based on Ptgs2 (Rno)
- ptpn22 (protein tyrosine phosphatase non-receptor type 22): implicated via orthology, IEA based on PTPN22 (Hsa)
- scnn1a (sodium channel, non voltage gated 1 alpha subunit): marker via orthology, IEA based on Scnn1a (Rno)
- scnn1b (sodium channel, non voltage gated 1 beta subunit): marker via orthology, IEA based on Scnn1b (Rno)
- slc11a1 (solute carrier family 11 member 1): implicated via orthology, IEA based on SLC11A1 (Hsa)
- slc22a4 (solute carrier family 22 (organic cation/zwitterion transporter), member 4): implicated via orthology, IEA based on SLC22A5 (Hsa)
- slc22a5 (solute carrier family 22 member 5): implicated via orthology, IEA based on SLC22A5 (Hsa)
- stat3 (signal transducer and activator of transcription 3 gene 1): implicated via orthology, IEA based on STAT3 (Hsa)
- stat3.2 (signal transducer and activator of transcription 3, gene 2): implicated via orthology, IEA based on STAT3 (Hsa)
- thbd (thrombomodulin): marker via orthology, IEA based on THBD (Hsa)
- tnf (tumor necrosis factor): implicated via orthology, IEA based on TNF (Hsa) | marker via orthology, IEA based on Tnf (Rno)
- tnfrsf1a (TNF receptor superfamily member 1A): marker via orthology, IEA based on Tnfrsf1a (Rno)
- ugt1a1 (UDP glucuronosyltransferase 1 family, polypeptide A1): implicated via orthology, IEA based on UGT1A1 (Hsa)
- vegfa (vascular endothelial growth factor A): marker via orthology, IEA based on VEGFA (Hsa)
- vegfb (vascular endothelial growth factor B): marker via orthology, IEA based on VEGFA (Hsa)
- vipr1 (vasoactive intestinal peptide receptor 1): marker via orthology, IEA based on VIPR1 (Hsa)
- XB5960289 (provisional ortholog of Fc receptor like 4): implicated via orthology, IEA based on FCGR2A (Hsa)

Further genes annotated to more specific terms (3):
LOC100485927, serpina1, tlr2

Disease: Crohn's disease
An intestinal disease that involves inflammation located in intestine.
Identifier: DOID:8778
Synonyms: Crohn's disease of colon; Crohn's disease of large bowel; Crohn's enteritis; Crohn disease; Crohns disease; granulomatous colitis
Parent terms: is a inflammatory bowel disease
Child terms with annotated genes: ileitis (3)
